GDP-mannose biosynthetic process
Dictyostelium discoideum, Gene Ontology annotations

The chemical reactions and pathways resulting in the formation of GDP-mannose, a substance composed of mannose in glycosidic linkage with guanosine diphosphate.

Identifier: GO:0009298
Synonyms: GDP-mannose anabolism; GDP-mannose biosynthesis; GDP-mannose formation; GDP-mannose synthesis
Parent terms: is a nucleotide-sugar biosynthetic process; is a GDP-mannose metabolic process
Aspect: biological process
Evidence codes: IBA biological aspect of ancestor; IEA electronic annotation; ISS sequence or structural similarity

Genes annotated directly (5):
- pmmA (hypothetical protein): involved in, IEA
- pmmB (phosphomannomutase B): involved in, IEA
- mpgB (GTP:alpha-D-mannose-1-phosphate guanylyltransferase): acts upstream of or within, ISS
- mpgA (GTP:alpha-D-mannose-1-phosphate guanylyltransferase): acts upstream of or within, ISS | involved in, IEA; ISS; IBA
- mpi (mannose-6-phosphate isomerase): acts upstream of or within, ISS | involved in, IEA; IBA
